# abnormal susceptibility to Herpesvirales infection

Organism: Mus musculus
Source: Mouse Genome Informatics, Mammalian Phenotype annotations of single-gene genotypes

any anomaly in the likelihood that an organism will develop ill effects from infection with a linear, double-stranded DNA virus contained within a T=16 icosahedral capsid surrounded by a proteinaceous matrix (tegument) and then by a lipid envelope containing membrane-associated proteins  or from components of or toxins produced by a virus from this Order

Genes whose perturbation gives this phenotype (1):
- Sting1 (stimulator of interferon response cGAMP interactor 1): Sting1<tm1Gnb>/Sting1<tm1Gnb> PMID:18724357

Further genes annotated to more specific terms (79):
Trim14, Lyst, Klrk1, Usp20, Dtnbp1, Rnf144a, Jak3, Cxcr2, Tyrobp, Ifng, Kcnj8, Usp49, Eif2ak4, Tnfrsf10b, Dicer1, Klra17, H2-T23, Il12a, Hcfc2, Tlr2, Klra8, Lgals8, mypy, Il36g, Stat1,
Prf1, Ptprc, Tyk2, Ifnar2, Otud1, Msr1, Irf7, Stat6, Pik3cd, Cd8a, Otud6a, Foxn1, Slfn2, Agbl5, Cd200r1, Nedd9, Il15, Hps5, Trim41, Mbtps1, Flt3, Unc13d, Ap3b1, Ncr1, Ube2s,
Zdhhc1, Tap1, Tnfrsf14, Atf2, Ticam1, hvlk, Agbl4, Pycard, Spp1, Ifngr1, Plcg2, Trim7, Tlr3, Diaph1, Tlr9, Gzmm, Zcchc3, Cxcl10, Aim2, Unc93b1, Irf1, Zbp1, Jchain, Cgas, Ifnar1,
Myd88, Khsrp, Ifne, Ccdc50

Identifier: MP:0020915
Synonyms: altered susceptibility to Herpesvirales infection
Parent terms: is a abnormal susceptibility to viral infection
Child terms with annotated genes: increased susceptibility to Herpesvirales infection (63); decreased susceptibility to Herpesvirales infection (18)
